Organism: Homo sapiens
Source: BloodGen3 blood transcription modules
Method: co-expression across 16 blood transcriptome conditions

Genes (21):
- SLC6A10P (solute carrier family 6 member 10, pseudogene)
- UBE2H (ubiquitin conjugating enzyme E2 H)
- FAXDC2 (fatty acid hydroxylase domain containing 2)
- E2F2 (E2F transcription factor 2)
- MCOLN1 (mucolipin TRP cation channel 1)
- HMGXB4 (HMG-box containing 4)
- ATP6V0C (ATPase H+ transporting V0 subunit c)
- LOC653907
- MARCHF2
- AKAP19 (A-kinase anchoring protein 19)
- LGALS3 (galectin 3)
- ANKRD9 (ankyrin repeat domain 9)
- FHL2 (four and a half LIM domains 2)
- RNF10 (ring finger protein 10)
- TANGO2 (transport and golgi organization 2 homolog)
- SMOX (spermine oxidase)
- TMEM158 (transmembrane protein 158)
- MAP2K3 (mitogen-activated protein kinase kinase 3)
- RNF11 (ring finger protein 11)
- PPM1A (protein phosphatase, Mg2+/Mn2+ dependent 1A)
- SRRD (SRR1 domain containing)

Module: M15.74 Erythrocytes
Module aggregate: A37
